Transcription factor: TEAD2 (TEA domain transcription factor 2)
Species: Homo sapiens
Database: ChEA3 tissue library, osteoblast
Content: genes co-expressed with the factor in samples of this tissue

Co-expressed genes (300):
EPHB4 MARCKSL1 NXN EPHB2 FOXO3B ALKBH4 RP11-722G7.1 ST3GAL2 CASKIN2 MAGED4B FOXK2 PIM1 KLHL25 LIMD2 MAGED4 ZNF764 RBM15B ZNF711 TGIF2 FBXO46 STRN4 FHL3 CHST10 CORO1A TCF3
HNRNPA0 KCNG1 INTS5 CNN2 ALKBH2 EFNB3 ISG20L2 MEX3A TIMM44 SOX11 MAPKAPK2 AKT1 WDR4 LL0XNC01-240C2.1 ZCCHC3 DHX37 BCL11A CCNJL MAZ TTYH3 TGFB1I1 NCK2 SFMBT2 DDX54 SERPINH1
BRD3 NCOA5 CSK TMEM177 AC006987.6 PLEKHO1 MRTFA DUX4L50 ZNF629 CD2BP2 TENT5B ATP5MF-PTCD1 C6orf47 TTLL12 ARPIN-AP3S2 ZNF496 AC006987.4 NUP62 ID3 CDC42EP1 INTS15 TEAD3 SMARCA4 NONO PATZ1
FANCF AGFG2 POLR3D HPS6 H3P6 MARK2 HYAL2 C19orf73 PDCD11 PIAS4 RCC2 HPDL ZNF777 CISH UBIAD1 NACAD TAF6 AC002310.11 KIF21B SPINDOC PLEKHG4B AIMP2 EBF4 DBN1 SLC7A5P1
ZCCHC18 RBM10 ALDH2 FAM171A2 SRF HCFC1 SLC39A1 BEND3 ATXN7L3 BRPF1 TSPAN14 GRWD1 ZNF609 CEP41 PRMT6 CBX2 ZNF689 RIOX1 FSCN1 SLC5A6 ZBTB42 TOX2 NUAK2 HNRNPUL1 SLC25A25
CPNE2 HIRA MID1IP1 TUSC1 TMEM164 GLI1 RGS12 ARF1 B3GALT6 EHMT1 CNOT9 LINC02693 MYBBP1A INHBE ZC3H18 SYDE1 ZBED4 GALNT14 LAPTM4B VARS1 ZNF48 PCDHGC4 CTBP1 ESS2 NARS2
FZD9 ZBED1 POLR3H BOP1 CARM1 CFL1 RNF34 PHF23 ABCF2 HNRNPF NPTX2 ERFE RAB35 SERINC4 YIF1A UBTF THAP11 ARMC7 ADAM19 NT5DC2 NPRL3 R3HDM4 LPAR4 ST6GALNAC4 LZTS1
ZNF574 URB2 KNOP1 DOLK CSMD2 NELFA AC002398.9 RBM19 DAPK3 PRXL2B TMCC2 TRIM27 PTDSS1 IMP4 RAVER1 TRIM16 TMEM109 ARMC6 MED22 IDH2 MYH10 ATXN7L3B EEF2KMT NME1-NME2 ZBTB39
SOWAHD SMAD1 SRM AMPH CAMK2A ZNF74 FANCE PTK7 SND1 EMILIN1 FOXP4 CAD CHD4 ITM2C FOXK1 PARS2 GNAO1 ARPC4 BCAR1 ELAVL1 PACSIN2 WDR33 RAB8A SGTA ZNF526
MYC TOP1MT RP11-234B24.6 VASP ORAI1 ALG12 CSTF2T PAGR1 KHSRP UFSP1 SV2A EFNA4 ERF SNAI2 PREB GRB2 PRCC HARBI1 ARHGEF19 NOC2L C1orf74 SLC25A15 MTCL3 GLTPD2 PTPA
LRRC47 ZSCAN12P1 HIC2 CCDC71 PJA1 TMEM201 KCTD15 VANGL2 RNF40 KIFC3 PPRC1 SH3GL1 GLIS1 SLC25A23 TAB1 SSU72 ST6GALNAC3 RTN2 SNAPC2 SLC19A1 CTC-756D1.1 LRFN1 CDK2AP2P2 ALG1 ZNF821
PYCR1 G6PD GATAD2A MACROH2A2 GLIPR2 CDR2L IKBKE GCDH TMEM161A LIG3 DNAJC11 SLC52A2 RBM14 CTD-2116N17.1 CDPF1 DIRAS3 MARS2 DDOST AP2A2 B4GALT3 SLC27A4 SF3A2 RRP9 VPS37B GNA11
